Set: nucleus organization (GO:0006997)
Species: Caenorhabditis elegans
Database: WormEnrichr library GO Biological Process AutoRIF
Set type: genes linked to the term through PubMed papers that mention both

Genes (62):
pha-4, prde-1, hrg-11.3, ego-1, mel-28, him-3, lem-2, dnc-2, snpc-4, smo-1, zyg-1, htp-3, sun-1, lem-3, egl-27, syp-3, lin-13, zyg-12, plk-2, unc-84, mei-1, emr-1, swsn-7, lig-4, cdk-1,
qua-1, ran-1, him-14, igdb-2, gei-17, rad-51, let-526, spt-16, htp-1, hsf-1, myrf-1, spd-3, dbl-1, hpl-2, syp-2, lin-40, lmn-1, morc-1, gld-1, anc-1, adt-2, set-17, unc-83, him-8, mei-2,
aspm-1, cdk-11.1, set-16, rba-1, syp-4, baf-1, msh-5, atad-3, xnd-1, let-60, myrf-2, klp-19
